Gene set: ku86
Species: Homo sapiens
Database: Harmonizome dataset GeneRIF Biological Term Annotations
Set type: biological term
Association: gene-biological term associations from literature-supported statements describing functions of genes
Measurement: association by literature curation

Genes (12):
- HNRNPC (heterogeneous nuclear ribonucleoprotein C)
- DDX21 (DExD-box helicase 21)
- XRCC5 (X-ray repair cross complementing 5)
- ETS1 (ETS proto-oncogene 1, transcription factor)
- EP300 (EP300 lysine acetyltransferase)
- NTRK1 (neurotrophic receptor tyrosine kinase 1)
- ELF3 (E74 like ETS transcription factor 3)
- CREBBP (CREB binding lysine acetyltransferase)
- XRCC6 (X-ray repair cross complementing 6)
- RCC2 (regulator of chromosome condensation 2)
- TP53 (tumor protein p53)
- PRKDC (protein kinase, DNA-activated, catalytic subunit)
